Set: CFHR1
Species: Homo sapiens
Database: Harmonizome dataset Pathway Commons Protein-Protein Interactions
Description: complement factor H-related 1. This gene encodes a secreted protein belonging to the complement factor H protein family. It binds to Pseudomonas aeruginosa elongation factor Tuf together with plasminogen, which is proteolytically activated. It is proposed that Tuf acts as a virulence factor by acquiring host proteins to the pathogen surface, controlling complement, and facilitating tissue invasion. Mutations in this gene are associated with an increased risk of atypical hemolytic-uremic syndrome. [provided by RefSeq, Oct 2009] (NCBI Entrez Gene Database, 3078)
Link: http://www.ncbi.nlm.nih.gov/gene/3078
Set type: interacting protein
Association: protein-protein associations from low-throughput or high-throughput protein-protein interaction data
Measurement: association by data aggregation

Genes (4):
- PRDX4 (peroxiredoxin 4)
- LBP (lipopolysaccharide binding protein)
- CFH (complement factor H)
- APOA1 (apolipoprotein A1)
